Organism: Mus musculus
Source: Alliance of Genome Resources disease annotations
Evidence codes: IEA electronic annotation; TAS traceable author statement

Associated genes (64):
- Foxp2 (forkhead box P2): implicated via orthology, IEA based on FOXP2 (Hsa)
- Gstm3 (glutathione S-transferase, mu 3): implicated via orthology, IEA based on GSTM1 (Hsa)
- En2 (engrailed 2): implicated via orthology, IEA based on EN2 (Hsa)
- Gstm6 (glutathione S-transferase, mu 6): implicated via orthology, IEA based on GSTM1 (Hsa)
- Pik3cg (phosphatidylinositol-4,5-bisphosphate 3-kinase catalytic subunit gamma): implicated via orthology, IEA based on PIK3CG (Hsa)
- Grn (granulin): marker via orthology, IEA based on GRN (Hsa)
- Slc25a12 (solute carrier family 25 (mitochondrial carrier, Aralar), member 12): implicated via orthology, IEA based on SLC25A12 (Hsa)
- Nlgn3 (neuroligin 3): implicated via orthology, IEA based on NLGN3 (Hsa)
- Hspd1 (heat shock protein 1 (chaperonin)): implicated via orthology, IEA based on HSPD1 (Hsa)
- Hras (Hras proto-oncogene, GTPase): implicated via orthology, IEA based on HRAS (Hsa)
- Nlgn4l (neuroligin 4-like): implicated via orthology, IEA based on NLGN4X (Hsa)
- Rpp25 (ribonuclease P/MRP 25 subunit): marker via orthology, IEA based on RPP25 (Hsa)
- Kcnq3 (potassium voltage-gated channel, subfamily Q, member 3): implicated via orthology, IEA based on KCNQ3 (Hsa)
- Eif4e (eukaryotic translation initiation factor 4E): implicated via orthology, IEA based on EIF4E (Hsa)
- Dab1 (disabled 1): marker via orthology, IEA based on DAB1 (Hsa)
- Gabrb1 (gamma-aminobutyric acid type A receptor subunit beta 1): implicated via orthology, IEA based on GABRB1 (Hsa)
- Kdm4c (lysine (K)-specific demethylase 4C): implicated via orthology, IEA based on KDM4C (Hsa)
- Mecp2 (methyl CpG binding protein 2): implicated via orthology, IEA based on MECP2 (Hsa)
- Tph2 (tryptophan hydroxylase 2): implicated via orthology, IEA based on TPH2 (Hsa)
- Gabrb2 (gamma-aminobutyric acid type A receptor subunit beta 2): implicated via orthology, IEA based on GABRB2 (Hsa)
- Slc6a4 (solute carrier family 6 (neurotransmitter transporter, serotonin), member 4): implicated via orthology, IEA based on SLC6A4 (Hsa)
- Pecam1 (platelet/endothelial cell adhesion molecule 1): marker via orthology, IEA based on PECAM1 (Hsa)
- Tmlhe (trimethyllysine hydroxylase, epsilon): implicated via orthology, IEA based on TMLHE (Hsa)
- H2-Eb2 (histocompatibility 2, class II antigen E beta2): implicated via orthology, IEA based on HLA-DRB1 (Hsa)
- H2-Eb1 (histocompatibility 2, class II antigen E beta): implicated via orthology, IEA based on HLA-DRB1 (Hsa)
- Il6 (interleukin 6): marker via orthology, IEA based on IL6 (Hsa)
- Disc1 (disrupted in schizophrenia 1): implicated via orthology, IEA based on DISC1 (Hsa)
- Ptchd1 (patched domain containing 1): implicated via orthology, IEA based on PTCHD1 (Hsa)
- Gstm1 (glutathione S-transferase, mu 1): implicated via orthology, IEA based on GSTM1 (Hsa)
- Gabrr2 (gamma-aminobutyric acid type A receptor subunit rho 2): implicated via orthology, IEA based on GABRR2 (Hsa)
- Vamp2 (vesicle-associated membrane protein 2): implicated via orthology, IEA based on VAMP2 (Hsa)
- Reln (reelin): implicated via orthology, IEA based on RELN (Hsa) | marker via orthology, IEA based on RELN (Hsa)
- Rpl10 (ribosomal protein L10): implicated via orthology, IEA based on RPL10 (Hsa), RPL10 (Sce)
- Gabra4 (gamma-aminobutyric acid type A receptor subunit alpha 4): implicated via orthology, IEA based on GABRA4 (Hsa)
- Cntnap2 (contactin associated protein-like 2): implicated via orthology, IEA based on CNTNAP2 (Hsa)
- C4b (complement C4B): implicated via orthology, IEA based on C4B (Hsa)
- Kmt2e (lysine (K)-specific methyltransferase 2E): implicated via orthology, IEA based on KMT2E (Hsa)
- Caprin1 (cell cycle associated protein 1): implicated via orthology, IEA based on CAPRIN1 (Hsa)
- Shank2 (SH3 and multiple ankyrin repeat domains 2): implicated via orthology, IEA based on SHANK2 (Hsa)
- Setdb1 (SET domain, bifurcated 1): implicated via orthology, IEA based on SETDB1 (Hsa)
- Tnf (tumor necrosis factor): marker via orthology, IEA based on TNF (Hsa)
- Grm8 (glutamate receptor, metabotropic 8): implicated via orthology, IEA based on GRM8 (Hsa)
- Ccl12 (C-C motif chemokine ligand 12): marker via orthology, IEA based on CCL2 (Hsa)
- Glo1 (glyoxalase 1): implicated via orthology, IEA based on GLO1 (Hsa)
- Pax6 (paired box 6): implicated via orthology, IEA based on Pax6 (Rno)
- Ank2 (ankyrin 2, brain): implicated, TAS (Ank2<tm1Bnt>) PMID:31285321; TAS (Ank2<em1Bnt>) PMID:31285321
- Rapgef4 (Rap guanine nucleotide exchange factor (GEF) 4): implicated via orthology, IEA based on RAPGEF4 (Hsa)
- Jarid2 (jumonji and AT-rich interaction domain containing 2): implicated via orthology, IEA based on JARID2 (Hsa)
- C4a (complement C4A): implicated via orthology, IEA based on C4B (Hsa)
- Nlgn1 (neuroligin 1): implicated via orthology, IEA based on NLGN1 (Hsa)
- Met (met proto-oncogene, receptor tyrosine kinase): implicated via orthology, IEA based on MET (Hsa)
- Mtr (5-methyltetrahydrofolate-homocysteine methyltransferase): implicated via orthology, IEA based on MTR (Hsa)
- Ccl2 (C-C motif chemokine ligand 2): marker via orthology, IEA based on CCL2 (Hsa)
- Gabra5 (gamma-aminobutyric acid type A receptor subunit alpha 5): marker via orthology, IEA based on GABRA5 (Hsa)
- Gstm2 (glutathione S-transferase, mu 2): implicated via orthology, IEA based on GSTM1 (Hsa)
- Rpl10l (ribosomal protein L10-like): implicated via orthology, IEA based on RPL10 (Sce)
- Nova2 (NOVA alternative splicing regulator 2): implicated via orthology, IEA based on NOVA2 (Hsa)
- Slc9a9 (solute carrier family 9 (sodium/hydrogen exchanger), member 9): implicated via orthology, IEA based on SLC9A9 (Hsa)
- Gabra2 (gamma-aminobutyric acid type A receptor subunit alpha 2): implicated via orthology, IEA based on GABRA2 (Hsa)
- Vldlr (very low density lipoprotein receptor): marker via orthology, IEA based on VLDLR (Hsa)
- Nf1 (neurofibromin 1): implicated via orthology, IEA based on NF1 (Hsa)
- Hoxa1 (homeobox A1): implicated via orthology, IEA based on HOXA1 (Hsa)
- Lamb1 (laminin B1): implicated via orthology, IEA based on LAMB1 (Hsa)
- Ntrk2 (neurotrophic tyrosine kinase, receptor, type 2): implicated via orthology, IEA based on NTRK2 (Hsa)

Further genes annotated to more specific terms (44):
Adsl, Aldoa, Aldoart1, Aldoart2, Aldob, Aldoc, Asph, Atxn2, Atxn2l, Bckdk, Cacna1c, Cacna1d, Cacna1f, Cacna1s, Cdipt, Coro1a, Coro1b, Coro1c, Coro6, Doc2a, Doc2b, Doc2g, Foxp1, Kctd10, Kctd13,
Kif3b, Kif3c, Mapk1, Mapk3, Ppp4c, Pten, Rph3a, Taok1, Taok2, Taok3, Tbx6, Tlcd3a, Tlcd3b, Tnfaip1, Tufm, Ypel1, Ypel2, Ypel3, Ypel4

Disease: autistic disorder
An autism spectrum disorder that is characterized by symptoms across all three symptom domains (communication, social, restricted repetitive interests and behaviors), delayed language development, and symptom onset prior to age 3 years.
Identifier: DOID:12849
Synonyms: autism; AUTISM WITH OR WITHOUT SEIZURES; autistic behavior; AUTISTIC DISORDER OF CHILDHOOD ONSET; autistic disorders; childhood autism
Parent terms: is a autism spectrum disorder
Child terms with annotated genes: adenylosuccinase lyase deficiency (1); Timothy syndrome (4); macrocephaly-autism syndrome (1); chromosome 16p11.2 deletion syndrome, 593-kb (36); branched-chain keto acid dehydrogenase kinase deficiency (1); intellectual disability-severe speech delay-mild dysmorphism syndrome (1)
